HMX2 (H6 family homeobox 2)
Homo sapiens, ChEA3 tissue library, upper GI

Content: genes co-expressed with the factor in samples of this tissue

Co-expressed genes (300):
TUBB3, FBLL1, TUBB2A, GRIA2, TMEM178B, OGDHL, GAP43, CADM1, PHF21B, MAPT, APLP1, SCAMP5, FBP1, ELAVL4, TUBB2B, RAB3A, CRMP1, GAL3ST3, RP3-384D21.2, PCSK1N, UCHL1, STMN4, FIMP1, CKS1BP7, TUBA1A,
HTR1F, FSTL5, JAKMIP1, RIMBP2, CEND1, CTD-3145H4.1, RAB3C, CELF3, PKIA, CORO2B, TRAPPC14, BEX1, DCX, ASCL1, ALK, HCRT, AC005014.5, SCG2, USP9YP13, MT3, PPP1R17, LANCL3, INA, SLC6A5, RP11-451M19.2,
RTN1, RP11-231N9.1, STMN2, GNG3, SV2B, BEX2, CALM2, MFSD1P1, ERC2, ATP6V1G2, NSG1, RAB6B, SLC22A17, ATP5F1BP1, DPYSL2, SH2D3C, STMN1, KCTD16, DLX5, PHOX2A, SLC30A10, RP11-578O24.2, PRPH, RAB28P2, C2orf80,
RP11-561N12.6, RP1-13D10.3, CRIP3, UBE2NL, TAGLN3, RP11-715J22.1, RAB28P3, ARG2, DUSP26, NUDT10, ZDHHC8BP, CPLX2, REEP2, CCDC188, DLX2, CLCN4, MYEF2, RAB33A, RP13-650G11.1, MARCKSL1, ALDOAP1, PCDHB4, ASTN1, AC241377.1, IPO8P1,
CCDC112, RPL23AP73, NKAIN1, HMGB1P31, DUSP8, ATL1, DIRAS2, ATRNL1, SCX, ELAVL3, VSTM2L, TOX2, SUGT1P2, L1CAM, TMEM59L, OLFM1, TSPAN7, RBM24, TRIM67, PRRT4, BRSK1, HNRNPA1P5, RPL30P2, RP11-745A24.1, PCDHA13,
ATP1A3, RPS15AP5, ENHO, ERICH6B, BEX4, FAM229A, RP11-229P13.27, RET, RP11-386M24.1, TLX3, MAGI2, RP3-403A15.5, CYFIP2, DIXDC1, MAPK8IP2, GLRA3, SNAP91, BNC2, NOL4, NNAT, RP11-841C19.1, ATP5F1E, TIGD4, RAB30, MEN1,
DYNLT1, TMEM121B, TCEAL2, CHRNA7, CTD-2090I13.3, ACOT7, RPL37P3, GLRA2, MTMR6, ZNF74, MARCHF10, RP11-5P22.1, BICD1, SGIP1, ARPP21, DPYSL3, KIAA0408, STXBP1, C14orf132, PTPN20, SORCS3, SATB1, MEIS3, SEC11C, AKAP6,
PHACTR1, CDK5R1, KATNAL1, MYT1L, SYT5, NCOA7, KCNQ5, RNASEK-C17orf49, RP11-568J23.1, AASDHPPT, OLFM2, ECE2, MAPRE3, RYBP, RP4-657E11.10, ATE1OSP, ZCCHC12, TMSB4XP2, SCN3A, LRRC9, NDRG4, HOXD3, CISD1, HAND2, BMERB1,
MAPRE2, MAP1B, SGK2, FMC1, DYNC1I2, ADD2, HINT1, RSPRY1, GPR19, KCNIP1, NICOL1, MAP1LC3A, PAICSP1, TRIM36, C6orf52, RAMP1, SEZ6L, PSMD8, NCAM2, ANK2, RND2, PHOX2B, EPHA5, RNF34, KMT5C,
GNAO1, SHISA4, CNTNAP2, CHRNA5, SYT1, SLC5A7, CHGB, MLLT11, MTMR9, RABAC1, SEZ6L2, RAC3, RLIMP1, LONRF2, FRY, PAFAH1B3, ATP11A, RHOQ, SOX4, TAS2R12P, BRDT, KIF5A, CPNE8, VAMP2, GPR22,
REEP1, TMEM14A, CAP2, LMNTD1, TPPP, DNAJB1P1, DOCK10, CCL25, DPYSL5, JPT1, FGF10, SLC6A15, FAXC, MSANTD3-TMEFF1, TAC1, SYT11, APBB1, GPR27, NEFL, DLGAP2, ACTR8, XKR7, NRBF2, SAXO5, CTRL,
TSBP1, GUCY1A1, HDAC9, BMS1P13, ABCA3, ETV7, DTD1, DUSP18, RIIAD1, TAC3, RNF112, LINGO1, TLCD3B, FGF13, ECEL1P2, FXYD7, NOL4L, SCG5, RPL17P49, CALM1, GSG1, FRAT1, CACNB3, CCL15, CDH6
